GOBP_DEVELOPMENTAL_PROCESS_INVOLVED_IN_REPRODUCTION
Mus musculus, MSigDB 2026.2.Mm, GO biological process

developmental process involved in reproduction

Exact source: GO:0003006

Members (1228):
1700013H16Rik 1700102P08Rik 3830403N18Rik 4930447C04Rik Abcb1a Abcb1b Abcg2 Abhd2 Ace Acox1 Acrbp Actl7a Actl9 Actr3 Acvr1 Acvr2a Adad1 Adad2 Adam18 Adam1a Adam1b Adam2 Adam20 Adam21 Adam24
Adam25 Adam26a Adam26b Adam29 Adam3 Adam32 Adam34l Adam39 Adam5 Adam6b Adam7 Adamts1 Adamts2 Adcy10 Adcyap1 Adgb Adgrg1 Adgrg2 Adig Adrm1 Aff4 Afp Agfg1 Agfg2 Ago4
Agt Ahr Ahsg Ak7 Akap4 Akap8 Akap9 Akt1 Alkbh5 Alms1 Alpl Amh Amhr2 Angpt1 Angpt2 Antxr2 Ap3b1 Apc Apob Ar Areg Arid4a Arid4b Arid5b Armc12
Armc2 Armc3 Arrb1 Arrb2 Arrdc5 Asb1 Asb7 Ascl2 Ash1l Asmt Aspm Asz1 Atat1 Atm Atn1 Atp1a4 Atp2b4 Atrx AU040320 Aurka Axdnd1 Axl B4galnt1 B4galt1 Bag6
Bak1 Bax Bbof1 Bbs2 Bbs4 Bcap31 Bcas2 Bckdk Bcl2 Bcl2l1 Bcl2l11 Bcl2l2 Bcl6 Bik Bltp1 Bmal1 Bmp4 Bmp5 Bmp6 Bmp7 Bmp8a Bmp8b Bmpr1a Bmpr1b Bmpr2
Bnc1 Bok Brca2 Brdt Brip1 Brme1 Bscl2 Bsg Bsph1 Bsph2 Btbd18 Btbd35f1 Btbd35f10 Btbd35f12 Btbd35f13 Btbd35f14 Btbd35f15 Btbd35f16 Btbd35f17 Btbd35f18 Btbd35f2 Btbd35f21 Btbd35f22 Btbd35f23 Btbd35f24
Btbd35f25 Btbd35f26 Btbd35f27 Btbd35f28 Btbd35f29 Btbd35f6 Btbd35f7 Btbd35f8 Btg1 C2cd6 C3 Cabcoco1 Cabs1 Cabyr Calca Calr Capza3 Casp2 Casp3 Casp4 Catsper1 Catsper2 Catsper3 Catsper4 Catsperb
Catsperd Catspere1 Catspere2 Catsperg2 Catsperz Cbl Cbx2 Cby3 Ccdc136 Ccdc146 Ccdc159 Ccdc178 Ccdc181 Ccdc182 Ccdc183 Ccdc188 Ccdc28a Ccdc33 Ccdc34 Ccdc38 Ccdc42 Ccdc62 Ccdc63 Ccer1 Ccin
Ccnb1 Ccnb1ip1 Ccnd1 Ccno Ccnyl1 Ccr6 Cd2ap Cd44 Cdc25b Cdh1 Cdk16 Cdkn1b Cdkn1c Cdyl Cebpb Celf1 Celf3 Cep112 Cep128 Cep131 Cep57 Cep70 Cep78 Cetn2 Cfap119
Cfap157 Cfap20 Cfap206 Cfap43 Cfap44 Cfap47 Cfap52 Cfap53 Cfap54 Cfap57 Cfap58 Cfap61 Cfap65 Cfap69 Cfap70 Cfap91 Cfap97d1 Cftr Cga Chd5 Chd7 Chn2 Cib1 Cib4 Cibar1
Cip2a Cit Cited2 CK137956 Cldn11 Clock Cnbd2 Cnot7 Cntd1 Cntfr Cntln Cntrl Col6a1 Col9a3 Cox7b2 Creb3l4 Crem Crkl Crtap Csf1 Csmd1 Csnk2a2 Cst3 Ct55 Ctcf
Ctcfl Ctnna1 Ctnnb1 Cts7 Cts8 Ctsb Ctsh Ctsl Cul4a Cwf19l2 Cxcl12 Cxcr4 Cylc1 Cylc2 Cyp19a1 Cyp26b1 Cyp51 Cyp7b1 D1Pas1 Dach1 Dach2 Dazap1 Dazl Dbil5 Dcaf12
Dcaf13 Dcaf17 Dcaf8 Ddias Ddx20 Ddx25 Ddx4 Ddx6 Dedd Defb1 Dhcr24 Dhh Dhx36 Dhx37 Dicer1 Dld Dlec1 Dlg1 Dmc1 Dmrt1 Dmrt2 Dmrt3 Dmrta1 Dmrta2 Dmrtb1
Dmrtc2 Dmxl2 Dnaaf11 Dnaaf3 Dnah1 Dnah12 Dnah3 Dnah7a Dnah7b Dnah7c Dnaja1 Dnajb6 Dnajc19 Dnali1 Dnd1 Dnhd1 Dnmt3a Dnmt3b Dnmt3l Dpcd Dpy19l2 Drc1 Drc7 Dsp Dynll1
Dzip1 E2f1 E2f7 E2f8 Eaf2 Edn1 Edn2 Ednra Eed Efcab9 Ehmt2 Eif2b2 Eif2b4 Eif2b5 Eif2s1 Eif2s2 Eif2s3x Eif2s3y Eif4g3 Eomes Epc1 Epor Eqtn Ercc1 Ereg
Erf Ermp1 Errfi1 Esr1 Esr2 Etv5 Ezhip Fam170a Fam209 Fanca Fancb Fancc Fance Fancf Fancg Fbxo24 Fbxo47 Fbxo5 Fem1b Fer Fgf10 Fgf7 Fgf8 Fgf9 Fgfr2
Fhad1 Fkbp4 Fkbp6 Flna Fmn2 Fndc3a Fndc8 Foxa1 Foxa3 Foxc1 Foxf2 Foxj2 Foxj3 Foxl2 Foxo3 Frey1 Frs2 Fscn3 Fshb Fshr Fsip1 Fsip2 Fst Fxr1 Fzd4
Fzd5 Gabrb3 Gal3st1 Galnt3 Galntl5 Gamt Garin1a Garin1b Garin2 Garin3 Garin4 Garin5a Garin5b Gas2 Gata1 Gata3 Gata4 Gata6 Gcm1 Gdf7 Gdf9 Gfra1 Ggt1 Ghrl Ghsr
Gja1 Gjb5 Gk2 Gli1 Gli2 Gli3 Gm10488 Gm14525 Gm17266 Gm1993 Gm2012 Gm2030 Gm20820 Gm20824 Gm20890 Gm20911 Gm21095 Gm21117 Gm21294 Gm21858 Gm21996 Gm28040 Gm28102 Gm28510 Gm28919
Gm28961 Gm29276 Gm29554 Gm29866 Gm4297 Gm5168 Gm5169 Gm5934 Gm5935 Gm6121 Gm773 Gmcl1 Gmnc Gnas Gnrh1 Gopc Gpr149 Gpx4 Gpx5 Grb14 Greb1l Grhl2 Grk2 Gsk3a Gsk3b
Gsr H1f1 H1f6 H1f7 H1f9 H2al2a H2ax H2bc1 H3f4 Hand1 Hectd1 Herc2 Herc4 Herpud2 Hesx1 Hexb Hmga1 Hmga2 Hmgb2 Hnf1a Hnf1b Hnf4a Hoatz Hook1 Hormad1
Hoxa10 Hoxa11 Hoxa13 Hoxa9 Hoxb13 Hoxd13 Hps1 Hsd17b4 Hsf1 Hsf2 Hsf2bp Hsf5 Hspa2 Htt Hyal3 Ica1l Icam1 Id4 Idh1 Ift20 Ift25 Ift27 Ift56 Ift81 Ift88
Iftap Igf1 Igf1r Igf2r Ihh Iho1 Il11ra1 Il1a Il1b Immp2l Ing2 Inha Inhba Inhbb Inpp5b Insl3 Insl6 Insr Insrr Iqcf1 Iqcg Iqcn Irf2bpl Irx5 Itgav
Itih5 Izumo3 Jag2 Jam2 Jam3 Jmjd1c Junb Kash5 Kat5 Kat8 Katnal1 Kcnq1ot1 Kctd19 Kdm1b Kdm2b Kdm3a Kdm5a Kdm5b Kdr Khdrbs1 Kif18a Kif6 Kit Kitl Klc3
Klhl10 Kmt2d Krt19 Krt8 Krt9 Lamp1 Larp7 Ldoc1 Lep Lfng Lgr4 Lgr5 Lhb Lhcgr Lhfpl2 Lhx1 Lhx8 Lhx9 Lif Limk2 Lin28a Lrguk Lrp2 Lrp6 Lrrc46
Lrrc8a Lrrk2 Lsm14b Lztfl1 M1ap Mael Majin Mamld1 Map3k4 Map7 Mapk1 Mapk3 Marf1 Mas1 Mast2 Mcidas Mcmdc2 Mdfi Mdk Mea1 Mecp2 Med1 Mei1 Mei4 Meig1
Meioc Meiosin Mertk Mettl13 Mettl14 Mettl3 Mfn2 Mfsd14a Mfsd6l Mir135a-1 Mir135a-2 Mir138-1 Mir138-2 Mir144 Mir182 Mir183 Mir184 Mir193a Mir202 Mir34b Mir34c Mir449a Mir449b Mir449c Mir455
Mir471 Mir672 Mir741 Mir742 Mir743 Mir878 Mir880 Mir881 Mir96 Misfa Mkks Mlh1 Mmp14 Mmp19 Mmp2 Mns1 Morc1 Mos Mov10l1 Msh2 Msh4 Msh6 Mta2 Mtor Mybl1
Mycbpap Mycn Myh9 Myocd Nanog Nanos1 Nanos2 Nanos3 Ncoa1 Ncoa3 Ndc1 Ndn Ndp Ndrg3 Nectin2 Nefh Nek1 Nell2 Neurl1a Neurl4 Neurog1 Nhlh2 Nicol1 Nipbl Nkx2-1
Nkx3-1 Nlrp14 Nme5 Nobox Nodal Nog Nos3 Notch1 Nphp1 Npm2 Nppc Npr2 Nr0b1 Nr2c2 Nr2f2 Nr3c1 Nr5a1 Nr5a2 Nrip1 Nsun2 Nsun7 Ntrk1 Nup107 Nup210l Nupr1
Oas1d Oca2 Odad3 Oog1 Oosp2 Osbp2 Osr1 Ovol1 Pabpc1l Pacrg Pafah1b1 Pafah1b2 Pafah1b3 Paip2 Pank2 Parp1 Parp2 Patz1 Pax2 Pbp2 Pcsk4 Pcyt1b Pdcl2 Pde3a Pde4d
Pde5a Pdgfra Pdilt Pebp1 Pfn4 Pgam2 Pgm3 Pgr Phb1 Phb2 Phc2 Pias1 Pik3ca Pithd1 Piwil1 Piwil2 Piwil4 Pkd1 Pla2g3 Pla2g4a Plag1 Plaur Plcb1 Pld6 Plekha1
Plg Plk4 Pln Pmfbp1 Pnldc1 Poc1a Poc1b Pou4f2 Ppard Ppp1cc Ppp1r9b Ppp2r1a Prdm1 Prdm14 Prdm9 Prdx3 Prdx4 Prkaca Prkdc Prlr Prm1 Prm2 Prmt7 Prnp Prok2
Prps1 Prss21 Prss42 Prss43 Prss44 Psap Psme4 Ptch1 Pten Ptgdr Ptger4 Ptgis Ptgs2 Ptk2b Ptn Ptpn11 Ptprn Ptx3 Pum1 Pxt1 Pygo1 Pygo2 Qki Qsox2 Rab13
Rab1a Rab24 Rac1 Racgap1 Rad18 Rad21l Rad23b Rad51c Rara Rarg Rb1 Rbm46 Rbp4 Rbx1 Rdh10 Rec114 Rec8 Ren1 Retn Rfx2 Rgn Rgs2 Rhbdd1 Rhobtb3 Rhox5
Rhox8 Rimbp3 Rln1 Rnase10 Rnase9 Rnf17 Rnf2 Rnf8 Ropn1 Ropn1l Ror2 Ros1 Rpl10a Rpl10l Rpl11 Rpl12 Rpl13 Rpl13a Rpl14 Rpl15 Rpl17 Rpl18 Rpl18a Rpl19 Rpl21
Rpl23 Rpl23a Rpl24 Rpl26 Rpl27 Rpl27a Rpl28 Rpl29 Rpl3 Rpl30 Rpl31 Rpl32 Rpl34 Rpl35 Rpl35a Rpl36 Rpl36a Rpl37 Rpl37a Rpl38 Rpl39l Rpl4 Rpl41 Rpl5 Rpl6
Rpl7 Rpl7a Rpl8 Rpl9 Rplp0 Rplp1 Rplp2 Rps6 Rps6ka2 Rps6kb1 Rsbn1 Rsl1 Rsph1 Rsph6a Runx1 Rxfp2 Rxra Rxrb Safb2 Sass6 Sbf1 Scaper Schip1 Scmh1 Scx
Sebox Sec23ip Selenof Sema3a Semg1 Senp2 Septin12 Septin14 Septin4 Serpina5 Serpinb5 Serpinb6a Serpine1 Serpine2 Serpinf1 Sf1 Sfmbt1 Sfrp1 Sfrp2 Sgms1 Sgpl1 Shb Shbg Shcbp1l Shh
Shisa6 Siah1a Sirt1 Sirt2 Six3 Six4 Six5 Skil Slc19a2 Slc22a14 Slc22a5 Slc25a31 Slc26a3 Slc26a6 Slc4a2 Slc9a8 Slco6c1 Slirp Slit2 Slit3 Slx Slxl1 Smad4 Smad5 Smad9
Smarcc1 Smchd1 Snai1 Snrpa1 Sod1 Sohlh1 Sohlh2 Sox15 Sox17 Sox2 Sox3 Sox30 Sox8 Sox9 Spaca1 Spag16 Spag17 Spag6l Spata16 Spata2 Spata22 Spata25 Spata32 Spata46 Spata6
Spata6l Spatc1l Spdya Spef2 Spem1 Spem3 Spink1 Spink2 Spinkl Spint2 Spmap2 Spmip7 Spo11 Spocd1 Sppl2c Sprr2d Src Srd5a1 Srd5a2 Sry Ssmem1 Sstr1 St14 Star Stat5a
Stat5b Stau1 Stau2 Stc1 Stc2 Stk11 Stk3 Stk33 Stk4 Stox2 Stra6 Stra8 Strbp Stxbp1 Styx Sufu Sulf1 Sun5 Svs3a Syce3 Sycp1 Sycp2 Sycp3 Tacr3 Taf4
Taf7l Tarbp2 Tbata Tbc1d20 Tbc1d21 Tbpl1 Tbx3 Tcf21 Tcf23 Tcf7 Tcf7l2 Tcfl5 Tcp11 Tcp11x2 Tdrd1 Tdrd12 Tdrd5 Tdrd6 Tdrd7 Tdrd9 Tdrkh Tdrp Terb2 Tesc Tesk1
Tesk2 Tesmin Tex11 Tex15 Tex19.1 Tex19.2 Tfap2c Tgfb1 Tgfb2 Tgfbr1 Tial1 Tifab Tiparp Tle6 Tlr9 Tm9sf5 Tmed2 Tmem119 Tmem184a Tmem203 Tmem232 Tmem249 Tmem262 Tmf1 Tmprss12
Tnc Tnfaip6 Tnk2 Tnp1 Tnp2 Topaz1 Tpgs1 Tppp3 Trim28 Trip13 Trp53 Trp63 Tsga8 Tsks Tspan8 Tssk1 Tssk2 Tssk3 Tssk4 Tssk6 Tsx Ttc12 Ttc21a Ttll1 Ttll3
Ttll5 Ttll8 Tuba8 Tubg1 Tug1 Tut4 Tut7 Txndc8 Tyro3 Uba52 Ubb Ube2b Ube2j1 Ube3a Ubr2 Umodl1 Usp26 Usp42 Utp14b Vdac3 Vdr Vegfa Vgf Vps13b Vps54
Washc1 Washc5 Wdr19 Wdr48 Wdr77 Wee2 Wnt2b Wnt4 Wnt5a Wnt7a Wnt9b Wt1 Xlr Xlr3a Xlr3b Xlr3c Xlr4a Xlr4b Xlr5a Xlr5b Xlr5c Xrn2 Ybx2 Ybx3 Yif1b
Ythdc1 Ythdc2 Ythdf2 Yy1 Zar1 Zar1l Zbtb16 Zc3h14 Zcwpw1 Zdbf2 Zdhhc5 Zfp296 Zfp37 Zfp42 Zfp449 Zfp57 Zfp628 Zfp830 Zfpm2 Zfx Zfy2 Zglp1 Zmynd12 Zmynd15 Zp3
Zpbp Zpbp2 Zscan21
